positive regulation of dopaminergic neuron differentiation (GO:1904340)
Homo sapiens, miEAA, GO Annotations indirect mature

microRNAs (1):
- hsa-miR-433-3p
